Organism: Homo sapiens
Source: Enrichr library Rummagene signatures
Set type: gene sets mined from supplementary tables of open-access papers
Resource: https://rummagene.com/

Labelled down (123):
- ADAMTS10 (ADAM metallopeptidase with thrombospondin type 1 motif 10)
- ADAMTSL1 (ADAMTS like 1)
- ADGRB1 (adhesion G protein-coupled receptor B1)
- ADGRB2 (adhesion G protein-coupled receptor B2)
- ADGRB3 (adhesion G protein-coupled receptor B3)
- ADRA1B (adrenoceptor alpha 1B)
- AGR3 (anterior gradient 3, protein disulphide isomerase family member)
- AK9 (adenylate kinase 9)
- AMIGO3 (adhesion molecule with Ig like domain 3)
- ANKDD1B (ankyrin repeat and death domain containing 1B)
- ANKFN1 (ankyrin repeat and fibronectin type III domain containing 1)
- ANKRD22 (ankyrin repeat domain 22)
- AR (androgen receptor)
- ATP7B (ATPase copper transporting beta)
- BATF (basic leucine zipper ATF-like transcription factor)
- BPIFB3 (BPI fold containing family B member 3)
- BRINP2 (BMP/retinoic acid inducible neural specific 2)
- CALHM5 (calcium homeostasis modulator family member 5)
- CAPS2 (calcyphosine 2)
- CAV1 (caveolin 1)
- CDH18 (cadherin 18)
- CDHR3 (cadherin related family member 3)
- CRACDL (CRACD like)
- CYSLTR1 (cysteinyl leukotriene receptor 1)
- CYTH4 (cytohesin 4)
- DAZ1 (deleted in azoospermia 1)
- DAZ2 (deleted in azoospermia 2)
- DAZ3 (deleted in azoospermia 3)
- DAZ4 (deleted in azoospermia 4)
- DAZL (deleted in azoospermia like)
- EOMES (eomesodermin)
- F7 (coagulation factor VII)
- FAM3D (FAM3 metabolism regulating signaling molecule D)
- FOXG1 (forkhead box G1)
- GABRA4 (gamma-aminobutyric acid type A receptor subunit alpha4)
- GABRB3 (gamma-aminobutyric acid type A receptor subunit beta3)
- GALNT17 (polypeptide N-acetylgalactosaminyltransferase 17)
- GCNT4 (glucosaminyl (N-acetyl) transferase 4)
- GHRH (growth hormone releasing hormone)
- GPM6A (glycoprotein M6A)
- GPR157 (G protein-coupled receptor 157)
- GPR37L1 (G protein-coupled receptor 37 like 1)
- GRB14 (growth factor receptor bound protein 14)
- GREM2 (gremlin 2, DAN family BMP antagonist)
- GRM3 (glutamate metabotropic receptor 3)
- GRP (gastrin releasing peptide)
- HNMT (histamine N-methyltransferase)
- HRH3 (histamine receptor H3)
- IGSF11 (immunoglobulin superfamily member 11)
- IL1RAPL1 (interleukin 1 receptor accessory protein like 1)
- IL20RA (interleukin 20 receptor subunit alpha)
- IL22RA1 (interleukin 22 receptor subunit alpha 1)
- KCNE4 (potassium voltage-gated channel subfamily E regulatory subunit 4)
- KCNK3 (potassium two pore domain channel subfamily K member 3)
- KIT (KIT proto-oncogene, receptor tyrosine kinase)
- LCAT (lecithin-cholesterol acyltransferase)
- LRRC3B (leucine rich repeat containing 3B)
- MAPK10 (mitogen-activated protein kinase 10)
- MARVELD3 (MARVEL domain containing 3)
- MGAT5B (alpha-1,6-mannosylglycoprotein 6-beta-N-acetylglucosaminyltransferase B)
- MGST2 (microsomal glutathione S-transferase 2)
- MID2 (midline 2)
- MKX (mohawk homeobox)
- MPEG1 (macrophage expressed 1)
- MUSK (muscle associated receptor tyrosine kinase)
- MYT1 (myelin transcription factor 1)
- NCF4 (neutrophil cytosolic factor 4)
- NEB (nebulin)
- NEUROD1 (neuronal differentiation 1)
- NFASC (neurofascin)
- NHLH1 (nescient helix-loop-helix 1)
- NIPAL4 (NIPA like domain containing 4)
- NOL4 (nucleolar protein 4)
- NRG2 (neuregulin 2)
- NRXN3 (neurexin 3)
- NTN1 (netrin 1)
- NTN3 (netrin 3)
- NYAP2 (neuronal tyrosine-phosphorylated phosphoinositide-3-kinase adaptor 2)
- P2RY2 (purinergic receptor P2Y2)
- PLEKHG5 (pleckstrin homology and RhoGEF domain containing G5)
- PLEKHS1 (pleckstrin homology domain containing S1)
- PPM1J (protein phosphatase, Mg2+/Mn2+ dependent 1J)
- PPP2R2C (protein phosphatase 2 regulatory subunit Bgamma)
- PRDM12 (PR/SET domain 12)
- PTH (parathyroid hormone)
- RBM44 (RNA binding motif protein 44)
- RGS8 (regulator of G protein signaling 8)
- RORB (RAR related orphan receptor B)
- RSPO3 (R-spondin 3)
- RUNDC3A (RUN domain containing 3A)
- SACK1B (scaffolding CK1 anchoring protein B)
- SAMSN1 (SAM domain, SH3 domain and nuclear localization signals 1)
- SBK3 (SH3 domain binding kinase family member 3)
- SCGN (secretagogin, EF-hand calcium binding protein)
- SDHC (succinate dehydrogenase complex subunit C)
- SEC16B (SEC16 homolog B, endoplasmic reticulum export factor)
- SELP (selectin P)
- SLC12A3 (solute carrier family 12 member 3)
- SLC1A3 (solute carrier family 1 member 3)
- SLC22A16 (solute carrier family 22 member 16)
- SLC24A2 (solute carrier family 24 member 2)
- SLC35F4 (solute carrier family 35 member F4)
- SLCO4A1 (solute carrier organic anion transporter family member 4A1)
- SOX10 (SRY-box transcription factor 10)
- SRMS (src-related kinase lacking C-terminal regulatory tyrosine and N-terminal myristylation sites)
- SSTR3 (somatostatin receptor 3)
- ST18 (ST18 C2H2C-type zinc finger transcription factor)
- STAC (SH3 and cysteine rich domain)
- STK32C (serine/threonine kinase 32C)
- STMN2 (stathmin 2)
- SUSD3 (sushi domain containing 3)
- SYNDIG1 (synapse differentiation inducing 1)
- SYNDIG1L (synapse differentiation inducing 1 like)
- SYT13 (synaptotagmin 13)
- SYT16 (synaptotagmin 16)
- TAGLN3 (transgelin 3)
- TAT (tyrosine aminotransferase)
- TG (thyroglobulin)
- TMC5 (transmembrane channel like 5)
- TMEM132B (transmembrane protein 132B)
- TMEM163 (transmembrane protein 163)
- WSCD2 (WSC domain sialate O sulfotransferase 2)
- ZPLD1 (zona pellucida like domain containing 1)

Gene list: PMC5728719-elife-28415-fig2-data1.xlsx-15 Front V 15 Leader DE Dn txt-Name
Study: PMC5728719
